# NFE2 (nuclear factor, erythroid 2)

Organism: Homo sapiens
Source: ChEA3 tissue library, lung
Content: genes co-expressed with the factor in samples of this tissue

Co-expressed genes (300):
ACRBP, GATA1, GP6, TREML1, CLEC1B, PIP4P2, SNCA, RGS10, P2RX1, LY6G6F, ALOX12, AC007906.1, CMTM5, NAT8B, GFI1B, ITGA2B, GRAP2, PPBP, CFAP161, ANKRD55, PF4, RP11-1180F24.1, GNG11, PPBPP2, FRMD3,
PTCRA, TMEM40, CPNE5, PTP4A2P2, MPIG6B, AKAP19, CABP5, NT5C3A, RGS18, CXCR2P1, RGS6, SMIM5, SCGB1C2, TUBA8, METTL21EP, MAP3K7CL, NT5M, GP9, LIMS1, PCP2, DYTN, MARCHF2, DAPP1, GP1BA, RP11-578F21.9,
AQP10, DDX11L9, HBQ1, MPP1, RUFY1, MINDY1, RP3-370M22.8, INKA1, SPX, TMEM91, ENKUR, PLA2G12A, MLH3, AGBL5, CETP, DDX11L2, MED12L, SELP, MAX, SLFN14, PVALB, SCGB1C1, LGALS12, GMPR, HEMGN,
RSU1, RAB4A, PF4V1, FKBP1B, ZNF271P, MFSD2B, GLYATL1P1, CCT6A3P, HACD4, TRIM58, BANK1, LYPLAL1, LAMTOR1, RP11-142C4.5, KIF28P, MTFR1L, SVIP, AP000705.8, PLEKHA8P1, GLYATL1P2, TMEM140, CAVIN2, TNNC2, P2RY12, CA2,
KIF2A, GNAZ, TRPC2, SPDYC, THEM5, MIR1199, CAMTA1, PGRMC1, BEND2, OST4, RAB37, SMIM3, LY6G6D, TSPAN33, GPR55, ATL1, GUCY1B1, GASK1A, RSPH14, LY6G5C, NRGN, GRB14, EMC3, TUBB1, DNM3,
TAL1, TMEM185A, TM6SF1, SEPTIN5, LAMP5, STMP1, RP11-550F7.1, SNAP23, ST3GAL3, SNN, DDX11L10, PRKAR2B, NCOA4, MTHFD2L, ACSBG1, CRYL1, TXNL4B, PARVB, EFHC2, GET1, PTPN18, PADI4, XK, LSMEM1, NMNAT3,
DDX11L16, FAXDC2, JSRP1, MORC1, CCT6A2P, GSTA6P, XPNPEP1, PLAAT1, WHAMMP2, SH3BGRL, GGTA1P, CCDC175, STON2, TRBV7-5, SLC18A2, TSPAN2, DAMA-236L13.19, ACCSL, ZMYND12, ESAM, ASS1P1, PRUNE1, RP11-142C4.4, ILK, CARD19,
HEXIM2, ARHGAP6, GPX1, MFAP3L, RAB11A, LDLRAP1, TMCC2, TRAPPC1, H2AC6, FERMT3, SCN1B, CTC-435M10.3, DCLRE1A, ZCCHC17, DDX11L1, GP5, TCTA, ITGB3, MLC1, ANKDD1B, OR2B6, GABARAPL2, MMD, EGF, LOXHD1,
PXT1, TRIM40, PDCD10, DMTN, GNB5, CAPN11, SWI5, ARPC1B, RRM2P3, CYB5R1, VN1R110P, CTSA, ZNF185, LIPC, H1-6, WBP2, CRBN, MIGA2, NCBP2L, SSX2IP, CLU, NDUFAF3, FO538757.2, EHD3, CGRRF1,
PDZK1IP1, CHRNA2, TLK1, NDUFA5, LSM1, MTRF1L, ARHGAP18, AL356053.1, CMTM2, MFSD1, TBPL1, SCFD2, RP11-798K23.5, DUSP22, PTGS1, SH3BGRL2, UGT2B28, SLC24A3, BBLN, BIN2, TMC3, SEC14L5, CDH20, ARL15, CNST,
RNF11, TBXA2R, CLEC2L, TP53TG3D, VAMP7, GNG8, PCYT1B, PGBD4P1, FAM81B, RP11-544M22.13, TUBA4A, NIPSNAP3B, AVPR1A, LPAR5, TMEM50A, RHCE, SLC8A3, OR2B2, PIP4K2A, MTPN, RAB32, XXBAC-BPG32J3.20, RPA1, GCSAML, ANK1,
ITGB3BP, UIMC1, PDE6H, M1AP, ELOVL7, TRAPPC3L, PSTPIP2, SEPTIN4, ZNF438, PRKAR1B, DYNLRB1, H3P6, MYZAP, LY6G6E, RBPMS2, MPL, RDH11, LEPROT, GLYATL1, ETFRF1, SCLT1, HGD, RAB31, NDUFAF4P3, RNF212B
